Organism: Homo sapiens
Source: Probes & Drugs

Targets (68):
- HTR1A (5-hydroxytryptamine receptor 1A): biochemical pActivity 5.6
- DRD3 (dopamine receptor D3): biochemical pActivity 7.1
- KCNN2 (potassium calcium-activated channel subfamily N member 2): biochemical pActivity 6.43; cellular pActivity 6.05
- HIF1A (hypoxia inducible factor 1 subunit alpha): biochemical pActivity 5.35
- KCNN1 (potassium calcium-activated channel subfamily N member 1): biochemical pActivity 6.43; cellular pActivity 6.05
- KCNN3 (potassium calcium-activated channel subfamily N member 3): biochemical pActivity 6.43; cellular pActivity 6.05
- GMNN (geminin DNA replication inhibitor): biochemical pActivity 4.8
- CYP3A4 (cytochrome P450 family 3 subfamily A member 4): biochemical pActivity 5.5
- ADRA2A (adrenoceptor alpha 2A): biochemical pActivity 6.33
- CNGA2 (cyclic nucleotide gated channel subunit alpha 2): blocker, antagonist; biochemical pActivity 5.6
- CNGA1 (cyclic nucleotide gated channel subunit alpha 1): blocker, antagonist; biochemical pActivity 6.7
- F2 (coagulation factor II, thrombin): biochemical pActivity 4.54
- PMP22 (peripheral myelin protein 22): biochemical pActivity 4.47
- CALM2 (calmodulin 2): antagonist
- PRKCZ (protein kinase C zeta): inhibitor
- OPRM1 (opioid receptor mu 1): biochemical pActivity 6.17
- MEN1 (menin 1): biochemical pActivity 4.9
- SLC6A3 (solute carrier family 6 member 3): biochemical pActivity 6.05
- HRH3 (histamine receptor H3): biochemical pActivity 7.09
- CALM3 (calmodulin 3): antagonist
- ACHE (acetylcholinesterase (Yt blood group)): biochemical pActivity 7.58
- SLC6A4 (solute carrier family 6 member 4): biochemical pActivity 6.73
- PDE3A (phosphodiesterase 3A): biochemical pActivity 5.0
- KCNH2 (potassium voltage-gated channel subfamily H member 2): biochemical pActivity 6.88
- TSHR (thyroid stimulating hormone receptor): biochemical pActivity 5.1
- MTOR (mechanistic target of rapamycin kinase): cellular pActivity 4.93
- MSHC: inhibitor
- MAOA (monoamine oxidase A): biochemical pActivity 4.77
- PTGS1 (prostaglandin-endoperoxide synthase 1): biochemical pActivity 5.32
- KDM4E (lysine demethylase 4E): biochemical pActivity 4.43
- KCNMA1 (potassium calcium-activated channel subfamily M alpha 1): inhibitor
- PGR (progesterone receptor): biochemical pActivity 4.79
- PRKCI (protein kinase C iota): inhibitor
- PRKCD (protein kinase C delta): inhibitor
- FFP: biochemical pActivity 5.35
- THPO (thrombopoietin): biochemical pActivity 5.3
- RORC (RAR related orphan receptor C): biochemical pActivity 5.3
- NFO: biochemical pActivity 4.85
- PDE4A (phosphodiesterase 4A): biochemical pActivity 5.5
- CYP2D6 (cytochrome P450 family 2 subfamily D member 6 (gene/pseudogene)): biochemical pActivity 4.8
- HSD17B10 (hydroxysteroid 17-beta dehydrogenase 10): biochemical pActivity 4.6
- SNCA (synuclein alpha): modulator
- PRKCB (protein kinase C beta): inhibitor
- KMT2A (lysine methyltransferase 2A): biochemical pActivity 4.9
- CHRM2 (cholinergic receptor muscarinic 2): biochemical pActivity 7.3
- APEX1 (apurinic/apyrimidinic endodeoxyribonuclease 1): biochemical pActivity 4.45
- CYP1A2 (cytochrome P450 family 1 subfamily A member 2): biochemical pActivity 4.9
- ALDH1A1 (aldehyde dehydrogenase 1 family member A1): biochemical pActivity 4.4
- LMNA (lamin A/C): biochemical pActivity 5.7
- PRKCE (protein kinase C epsilon): inhibitor
- ADRA1A (adrenoceptor alpha 1A): cellular pActivity 5.06
- NPSR1 (neuropeptide S receptor 1): biochemical pActivity 4.9
- POLB (DNA polymerase beta): biochemical pActivity 4.5
- GABRA1 (gamma-aminobutyric acid type A receptor subunit alpha1): biochemical pActivity 4.61
- SLC6A2 (solute carrier family 6 member 2): biochemical pActivity 5.83
- ADORA3 (adenosine A3 receptor): biochemical pActivity 5.06
- CHRM1 (cholinergic receptor muscarinic 1): biochemical pActivity 5.7; cellular pActivity 6.21
- PRKCA (protein kinase C alpha): inhibitor
- ESR1 (estrogen receptor 1): biochemical pActivity 4.68
- CALM1 (calmodulin 1): antagonist
- PRKCG (protein kinase C gamma): inhibitor
- ALOX15 (arachidonate 15-lipoxygenase): biochemical pActivity 4.55
- MAPT (microtubule associated protein tau): biochemical pActivity 5.3
- XIAP (X-linked inhibitor of apoptosis): inhibitor, antagonist
- PRKCQ (protein kinase C theta): inhibitor
- RECQL (RecQ like helicase): biochemical pActivity 4.62
- DRD1 (dopamine receptor D1): biochemical pActivity 5.98
- HTT (huntingtin): biochemical pActivity 5.1

Compound: DEQUALINIUM
